Gene list: retromer
Species: Homo sapiens
Database: Harmonizome dataset GeneRIF Biological Term Annotations
Set type: biological term
Association: gene-biological term associations from literature-supported statements describing functions of genes
Measurement: association by literature curation

Genes (23):
- ANKFY1 (ankyrin repeat and FYVE domain containing 1)
- APP (amyloid beta precursor protein)
- AVPR2 (arginine vasopressin receptor 2)
- CLN5 (CLN5 lysosomal BMP synthase)
- CLTC (clathrin heavy chain)
- EHD1 (EH domain containing 1)
- F2R (coagulation factor II thrombin receptor)
- IGF2R (insulin like growth factor 2 receptor)
- SLC11A2 (solute carrier family 11 member 2)
- SNX1 (sorting nexin 1)
- SNX2 (sorting nexin 2)
- SNX27 (sorting nexin 27)
- SNX5 (sorting nexin 5)
- SNX6 (sorting nexin 6)
- SORCS1 (sortilin related VPS10 domain containing receptor 1)
- SORL1 (sortilin related receptor 1)
- TBC1D5 (TBC1 domain family member 5)
- TGOLN2 (trans-golgi network protein 2)
- VPS26A (VPS26 retromer complex component A)
- VPS29 (VPS29 retromer complex component)
- VPS35 (VPS35 retromer complex component)
- WASHC1 (WASH complex subunit 1)
- WASHC2C (WASH complex subunit 2C)
